BRDT
Homo sapiens, miEAA, miRTarBase mature

microRNAs (2):
hsa-miR-26b-5p, hsa-miR-1-3p
